GO term: protein processing
Species: Xenopus laevis
Database: Gene Ontology annotations
Description: Any protein maturation process achieved by the cleavage of a peptide bond or bonds within a protein. Protein maturation is the process leading to the attainment of the full functional capacity of a protein.
Identifier: GO:0016485
Synonyms: protein maturation by peptide bond cleavage; protein maturation by peptide bond hydrolysis
Parent terms: is a proteolysis; is a protein maturation
Child terms with annotated genes: protein autoprocessing (13); protein splicing (4); zymogen activation (1); mitochondrial protein processing (2); CAAX-box protein processing (2); signaling receptor ligand precursor processing (6)
Aspect: biological process
Evidence codes: IEA electronic annotation; ISS sequence or structural similarity

Genes annotated directly (2):
- psen1.L (presenilin 1 L homeolog): acts upstream of or within, IEA; ISS
- ddi2.L (DNA damage inducible 1 homolog 2 L homeolog): acts upstream of or within, ISS PMID:27528193; ISS PMID:27676298

Genes annotated directly: acts upstream of or within, IEA (12):
aph1a.L, pmpcb.S, ncstn.L, psen2.L, pmpca.S, psen2.S, pmpcb.L, tysnd1.L, ncstn.S, lonp2.L, aph1a.S, pmpca.L

Further genes annotated to more specific terms (24):
sprtn.S, casp1.S, rce1.S, pisdl.L, yme1l1.S, dhh.L, pcsk2.S, ihh.S, myrf.L, pisd.L, dhh.S, furin.S, yme1l1.L, corin.S, shh.S, casp1.L, pisd.S, shh.L, pcsk2.L, scg5.L, ihh.L, corin.L, zmpste24.L, plat.L
